Organism: Homo sapiens
Source: miEAA, NPInter mature

microRNAs (40):
hsa-miR-199b-3p, hsa-miR-19b-1-5p, hsa-miR-607, hsa-miR-224-3p, hsa-miR-323a-3p, hsa-miR-618, hsa-miR-373-3p, hsa-miR-19a-3p, hsa-miR-199a-3p, hsa-miR-10a-3p, hsa-miR-1224-3p, hsa-miR-1305, hsa-miR-515-3p, hsa-miR-129-5p, hsa-miR-548n, hsa-miR-196b-3p, hsa-miR-539-5p, hsa-miR-125b-5p, hsa-miR-335-3p, hsa-miR-146a-3p, hsa-miR-19b-2-5p, hsa-miR-362-3p, hsa-miR-3179, hsa-miR-129-2-3p, hsa-miR-300,
hsa-miR-125a-3p, hsa-miR-543, hsa-miR-381-3p, hsa-miR-28-3p, hsa-miR-519e-3p, hsa-miR-192-3p, hsa-miR-4458, hsa-miR-1197, hsa-miR-493-3p, hsa-miR-562, hsa-miR-130a-3p, hsa-miR-197-3p, hsa-miR-616-3p, hsa-miR-193b-3p, hsa-miR-325

microRNA set: RRAGC
